# cytochrome-c oxidase activity

Organism: Candida albicans SC5314
Source: Gene Ontology annotations
Aspect: molecular function
Evidence codes: IBA biological aspect of ancestor; IEA electronic annotation; ISS sequence or structural similarity; TAS traceable author statement

Catalysis of the reaction: 4 Fe(II)-[cytochrome c] + O2 + 8 H+(in) = 4 Fe(III)-[cytochrome c] + 2 H2O + 4 H+(out).

Genes annotated directly (8):
- CAALFM_C108610CA (uncharacterized protein): contributes to, IEA
- CAALFM_C301540WA (uncharacterized protein): contributes to, IEA
- COX1: enables, IEA; ISS PMID:15449175 | contributes to, IEA; IBA
- COX2 (cytochrome oxidase subunit 2): enables, IEA; ISS PMID:15449175 | contributes to, IBA
- COX3a (cytochrome oxidase subunit 3): enables, IEA; ISS PMID:15449175 | contributes to, IBA
- COX3b (cytochrome oxidase subunit 3): enables, IEA; ISS PMID:15449175
- COX5 (cytochrome c oxidase subunit Va): enables, TAS PMID:16215174
- COX9 (cytochrome c oxidase subunit VIIa): contributes to, IBA

Genes annotated directly: enables, IEA (4):
CM_00220W, CM_00230W, CM_00240W, CM_00250W

Identifier: GO:0004129
Synonyms: cytochrome c oxidase activity
Parent terms: is a electron transfer activity; is a proton transmembrane transporter activity; is a oxidoreduction-driven active transmembrane transporter activity; is a oxidoreductase activity, acting on a heme group of donors; is a active monoatomic ion transmembrane transporter activity
